Organism: Homo sapiens
Source: Enrichr library PhenGenI Association 2021
Set type: genes mapped to variants associated with a trait
Resource: https://www.ncbi.nlm.nih.gov/gap/phegeni

Genes (50):
AARD, ABCA9, ARL6IP1P3, BRINP1, BUB1P1, C6orf118, CDH13, CMC1, CSNK1A1, DISC2, EEF1GP2, EOMES, EPHA1, FOXI2, GPC6, GPR139, GPRC5B, GRM7, JAKMIP2-AS1, LINC01029, MIR145, MIR147A, MIR3610, MIR4262, MIR548BA,
MIR5579, MIR5583-1, MIR9-2HG, MPHOSPH6, MYO9A, NCAM2, NOSTRIN, PECR, QKI, RFC3P1, RPL17P45, RPL7P13, RPS3AP22, SALL3, SIPA1L2, SLC35D4, SORCS2, SPINK5, ST13P1, STAC, TARID, TENM4, USP34, VANGL1, WDR17

Set: alpha-Macroglobulins
